retinal detachment
Homo sapiens, Rat Genome Database disease ontology annotations

Separation of the inner layers of the retina (neural retina) from the pigment epithelium. Retinal detachment occurs more commonly in men than in women, in eyes with degenerative myopia, in aging and in aphakia. It may occur after an uncomplicated cataract extraction, but it is seen more often if vitreous humor has been lost during surgery. (Dorland, 27th ed; Newell, Ophthalmology: Principles and Concepts, 7th ed, p310-12).

Identifier: DOID:5327
Synonyms: Retinal Detachments; Retinal Pigment Epithelial Detachment
Parent terms: is a retinal disease
Child terms with annotated genes: Knobloch Syndrome (4); Persistent Hyperplastic Primary Vitreous, Autosomal Recessive (2); Spondyloocular Syndrome, Autosomal Recessive (1); Rhegmatogenous Retinal Detachment, Autosomal Dominant (1)
Evidence codes: EXP inferred from experiment; IAGP association of genotype and phenotype; IEP expression pattern; ISO sequence orthology; ISS sequence or structural similarity

Genes annotated directly (39):
- AIFM1 (apoptosis inducing factor mitochondria associated 1): EXP from CTD PMID:18497877; ISO PMID:11290545
- APAF1 (apoptotic peptidase activating factor 1): EXP from CTD PMID:18497877
- APOA4 (apolipoprotein A4): IEP PMID:19081814
- BNIP3 (BCL2 interacting protein 3): ISO PMID:26093278
- CASP3 (caspase 3): EXP from CTD PMID:18497877
- CASP8 (caspase 8): treatment, ISO PMID:28633009
- CASP9 (caspase 9): EXP from CTD PMID:18497877
- CCL2 (C-C motif chemokine ligand 2): IEP PMID:19139725; ISO PMID:17284607
- CFH (complement factor H): susceptibility, IAGP PMID:18515590
- CHD7 (chromodomain helicase DNA binding protein 7): IAGP from ClinVar
- COL2A1 (collagen type II alpha 1 chain): EXP from CTD PMID:8317498; IAGP from ClinVar; IAGP from ClinVar PMID:16752401; 2 more
- COL9A3 (collagen type IX alpha 3 chain): IAGP from ClinVar; IAGP from ClinVar PMID:20301302
- CRB1 (crumbs cell polarity complex component 1): EXP from CTD PMID:11389483
- CREBBP (CREB binding lysine acetyltransferase): IAGP from ClinVar PMID:25741868
- CRYBA1 (crystallin beta A1): ISO PMID:26303524
- CTNNB1 (catenin beta 1): IAGP from ClinVar PMID:25741868
- EDN1 (endothelin 1): IEP PMID:23974951
- EPO (erythropoietin): ISO PMID:17882708 | treatment, ISO PMID:22020175
- EPOR (erythropoietin receptor): ISO PMID:17882708
- EYS (EGF-like photoreceptor maintenance factor): IAGP from ClinVar PMID:25741868
- FAS (Fas cell surface death receptor): ISO PMID:15557468 | treatment, ISO PMID:17923548
- FBN1 (fibrillin 1): IAGP from ClinVar PMID:11700157; IAGP from ClinVar PMID:16571647
- FGFR1 (fibroblast growth factor receptor 1): ISO PMID:10670490
- HP (haptoglobin): EXP from CTD PMID:16597321
- IFNA2 (interferon alpha 2): EXP from CTD PMID:15951019
- IKBKG (inhibitor of nuclear factor kappa B kinase regulatory subunit gamma): IAGP from ClinVar PMID:25741868
- IL6 (interleukin 6): IEP PMID:1800167; IEP PMID:21978265
- JAK2 (Janus kinase 2): ISO PMID:22251399
- KRAS (KRas proto-oncogene, GTPase): IAGP from ClinVar PMID:25741868
- MAP1LC3A (microtubule associated protein 1 light chain 3 alpha): ISO PMID:26093278
- NF2 (NF2, moesin-ezrin-radixin like (MERLIN) tumor suppressor): IAGP from ClinVar PMID:25741868
- NTRK1 (neurotrophic receptor tyrosine kinase 1): ISO PMID:18097183
- P3H2 (prolyl 3-hydroxylase 2): IAGP from ClinVar PMID:24172257
- PCLO (piccolo presynaptic cytomatrix protein): IAGP from ClinVar PMID:25741868
- PRKCQ (protein kinase C theta): EXP from CTD PMID:26978024; ISS from MouseDO
- RHO (rhodopsin): IAGP from ClinVar PMID:10967073
- TNF (tumor necrosis factor): ISO PMID:21402953 | treatment, ISO PMID:21402953
- TNFRSF1A (TNF receptor superfamily member 1A): ISO PMID:21402953
- TNFRSF1B (TNF receptor superfamily member 1B): ISO PMID:21402953

Shown not to apply (1):
- CFH : no association, IAGP PMID:18515590

Further genes annotated to more specific terms (7):
- ATOH7 (atonal bHLH transcription factor 7)
- XYLT2 (xylosyltransferase 2)
- COL18A1 (collagen type XVIII alpha 1 chain)
- SLC16A2 (solute carrier family 16 member 2)
- PAK2 (p21 (RAC1) activated kinase 2)
- SLC19A1 (solute carrier family 19 member 1)
- TSPAN12 (tetraspanin 12)
